Organism: Homo sapiens
Source: Harmonizome
Protein-protein interactions inferred from membership in complexes

ZZZ3: TADA3, YEATS2
  zinc finger, ZZ-type containing 3.  (NCBI Entrez Gene Database, 26009)
PRPF40A: UBQLN4, DPYSL2, DPYSL3, CASP7, SCN2A
  PRP40 pre-mRNA processing factor 40 homolog A (S. cerevisiae).  (NCBI Entrez Gene Database, 55660)
RABEP2: CLPP, RFX5, RFX7, NF1, RFXAP, RFXANK
  rabaptin, RAB GTPase binding effector protein 2.  (NCBI Entrez Gene Database, 79874)
PLEKHG3: TRMU, NEB, LRCH2, OAS2, MYO18B
  pleckstrin homology domain containing, family G (with RhoGef domain) member 3.  (NCBI Entrez Gene Database, 26030)
YEATS2: ZZZ3, KAT14
  YEATS domain containing 2. YEATS2 is a scaffolding subunit of the ADA2A (TADA2A; MIM 602276)-containing (ATAC) histone acetyltransferase complex (Wang et al., 2008 [PubMed 18838386]).[supplied by OMIM, Apr 2010] (NCBI Entrez Gene Database, 55689)
RAPGEF6: TRIM39
  Rap guanine nucleotide exchange factor (GEF) 6.  (NCBI Entrez Gene Database, 51735)
JAKMIP3: VWA8, MAP2K2, MAP2K1
  Janus kinase and microtubule interacting protein 3.  (NCBI Entrez Gene Database, 282973)
UCHL5: INO80E
  ubiquitin carboxyl-terminal hydrolase L5.  (NCBI Entrez Gene Database, 51377)
UBN1: CABIN1
  ubinuclein 1.  (NCBI Entrez Gene Database, 29855)
GHDC: BPIFB6, CEP44, G6PD, NUP50, ESCO2
  GH3 domain containing.  (NCBI Entrez Gene Database, 84514)
BTBD10: KCTD20, DPYSL2
  BTB (POZ) domain containing 10.  (NCBI Entrez Gene Database, 84280)
FIGNL1: FIRRM
  fidgetin-like 1.  (NCBI Entrez Gene Database, 63979)
KNOP1: C12orf43
  lysine-rich nucleolar protein 1.  (NCBI Entrez Gene Database, 400506)
TMEM109: H4C1, ATP5F1B, VDAC1
  transmembrane protein 109.  (NCBI Entrez Gene Database, 79073)
ZNF524: KLC3, ESCO2
  zinc finger protein 524.  (NCBI Entrez Gene Database, 147807)
MLLT1: AFF4, AFF1, CCNT1, ELL2, EAF1, FGR
  myeloid/lymphoid or mixed-lineage leukemia (trithorax homolog, Drosophila); translocated to, 1.  (NCBI Entrez Gene Database, 4298)
RPA3: RPA1, RPA2
  replication protein A3, 14kDa.  (NCBI Entrez Gene Database, 6119)
ENAH: VASP
  enabled homolog (Drosophila).  (NCBI Entrez Gene Database, 55740)
MAPRE3: SHCBP1, MED17, MED24, RBM12, ZSWIM8, PRG4
  microtubule-associated protein, RP/EB family, member 3. The protein encoded by this gene is a member of the RP/EB family of genes. The protein localizes to the cytoplasmic microtubule network and binds APCL, a homolog of the adenomatous polyposis coli tumor suppressor gene. [provided by RefSeq, Jul 2008] (NCBI Entrez Gene Database, 22924)
EEF1B2: LCN1, LYZ, CPD, RAB5A, RAB5C
  eukaryotic translation elongation factor 1 beta 2. This gene encodes a translation elongation factor. The protein is a guanine nucleotide exchange factor involved in the transfer of aminoacylated tRNAs to the ribosome. Alternative splicing results in three transcript variants which differ only in the 5' UTR. [provided by RefSeq, Jul 2008] (NCBI Entrez Gene Database, 1933)
NCAPD2: NCAPG, SMC4, SMC2
  non-SMC condensin I complex, subunit D2.  (NCBI Entrez Gene Database, 9918)
NAIF1: SSBP4, PDZD2, NHSL1, PDPK1
  nuclear apoptosis inducing factor 1.  (NCBI Entrez Gene Database, 203245)
SNRPA1: SF3A3, SF3B1, SF3A1, SF3B6, SF3B2
  small nuclear ribonucleoprotein polypeptide A'.  (NCBI Entrez Gene Database, 6627)
SAMD1: TBC1D15, SH3GLB2, UTP18
  sterile alpha motif domain containing 1.  (NCBI Entrez Gene Database, 90378)
TJP1: TJP2, BABAM1
  tight junction protein 1. This gene encodes a protein located on a cytoplasmic membrane surface of intercellular tight junctions. The encoded protein may be involved in signal transduction at cell-cell junctions. Alternative splicing of this gene results in multiple transcript variants. [provided by RefSeq, Jul 2014] (NCBI Entrez Gene Database, 7082)
DNTTIP1: MIDEAS
  deoxynucleotidyltransferase, terminal, interacting protein 1. DNTTIP1 binds DNA and enhances the activity of terminal deoxynucleotidyltransferase (TDT, or DNTT; MIM 187410), a DNA polymerase that catalyzes the polymerization of DNA in the absence of a DNA template (Yamashita et al., 2001 [PubMed 11473582]).[supplied by OMIM, Mar 2008] (NCBI Entrez Gene Database, 116092)
GID8: RANBP10, RANBP9, ARMC8, WDR26
  GID complex subunit 8.  (NCBI Entrez Gene Database, 54994)
EDC3: DCP1A, EDC4
  enhancer of mRNA decapping 3. EDC3 is associated with an mRNA-decapping complex required for removal of the 5-prime cap from mRNA prior to its degradation from the 5-prime end (Fenger-Gron et al., 2005 [PubMed 16364915]).[supplied by OMIM, Mar 2008] (NCBI Entrez Gene Database, 80153)
EIF3L: RELCH, RBP7, NSUN5P1, EIF3B, EIF3C, EIF3F
  eukaryotic translation initiation factor 3, subunit L.  (NCBI Entrez Gene Database, 51386)
TAGLN3: SOD1
  transgelin 3.  (NCBI Entrez Gene Database, 29114)

Collection: NURSA Protein-Protein Interactions
